homoserine dehydrogenase activity
Arabidopsis thaliana, Gene Ontology annotations

Catalysis of the reaction: L-homoserine + NADP+ = L-aspartate-4-semialdehyde + NADPH + H+.

Identifier: GO:0004412
Parent terms: is a oxidoreductase activity, acting on the CH-OH group of donors, NAD or NADP as acceptor
Aspect: molecular function
Evidence codes: EXP inferred from experiment; IBA biological aspect of ancestor; IDA direct assay; IEA electronic annotation

Genes annotated directly (3):
- AK-HSDH II (aspartate kinase-homoserine dehydrogenase ii): enables, EXP PMID:11812230; EXP PMID:12435751; IDA PMID:16216875; IEA; 1 more
- AK-HSDH I (aspartate kinase-homoserine dehydrogenase i): enables, IDA PMID:16216875; IEA; IBA
- AT5G21060 (Glyceraldehyde-3-phosphate dehydrogenase-like family protein): enables, IEA
